Organism: Homo sapiens
Source: Harmonizome dataset HMDB Metabolites of Enzymes
Set type: metabolite
Association: protein-metabolite associations by manual literature curation
Measurement: association by literature curation

Genes (34):
APOA1 APOA4 APOA5 APOB APOC3 APOE CD36 CEL CES1 CETP CPT1A CPT1B CPT2 DGAT1 DGAT2 LIPA LIPC LIPE LIPF LIPG LPL MGLL MOGAT1 MOGAT2 MOGAT3
MTTP P4HB PLB1 PNLIP PNLIPRP1 PNLIPRP2 PNPLA3 PNPLA4 SLC27A1

Gene set: TG(22:1(13Z)/20:1(11Z)/18:4(6Z,9Z,12Z,15Z))
Link: http://www.hmdb.ca/metabolites/HMDB51606
